# B cells, Multiple tissues

Organism: Homo sapiens
Source: singleCellBase
Tissue: Multiple tissues

Markers, PMID 32351704 (9):
APLP2, CD19, CXCR4, FCER2, IGHD, IGHM, IL4R, PLPP5, TCL1A

Markers, PMID 32351704 (10):
- ABI3 (ABI family member 3)
- CD27 (CD27 molecule)
- CHI3L2 (chitinase 3 like 2)
- CR2 (complement C3d receptor 2)
- DSE1L3
- HES4 (hes family bHLH transcription factor 4)
- ITM2C (integral membrane protein 2C)
- KLK1 (kallikrein 1)
- MS4A1 (membrane spanning 4-domains A1)
- SMIM14 (small integral membrane protein 14)

Markers, PMID 32351704 (8):
ANXA2, COCH, CD27, IGHA2, ITGB1, TSC22D3, CR2, CRIP1

Markers, PMID 32351704 (9):
- CD22 (CD22 molecule)
- CD72 (CD72 molecule)
- CELC2D
- FCRL3 (Fc receptor like 3)
- FCRL5 (Fc receptor like 5)
- FGR (FGR proto-oncogene, Src family tyrosine kinase)
- HSPB1 (heat shock protein family B (small) member 1)
- MACROD2 (mono-ADP ribosylhydrolase 2)
- PALS2 (protein associated with LIN7 2, MAGUK p55 family member)

Markers, PMID 32351704 (11):
- NFKBIA (NFKB inhibitor alpha)
- TNF (tumor necrosis factor)
- CD69 (CD69 molecule)
- EGR2 (early growth response 2)
- CD83 (CD83 molecule)
- NR4A1 (nuclear receptor subfamily 4 group A member 1)
- NFKBID (NFKB inhibitor delta)
- DUSP2 (dual specificity phosphatase 2)
- MYC (MYC proto-oncogene, bHLH transcription factor)
- FCER2 (Fc epsilon receptor II)
- EGR3 (early growth response 3)

Markers, PMID 32351704 (11):
CD24 IFI44 IFI44L IFI6 IFIT1 IFIT3 IRF7 ISG15 ISG20 MX1 SAMD9L

Markers, PMID 32351704 (9):
- ARPC1B (actin related protein 2/3 complex subunit 1B)
- CD1C (CD1c molecule)
- CD25
- CPNE5 (copine 5)
- DUS2 (dihydrouridine synthase 2)
- PCLAF (PCNA clamp associated factor)
- PTPN1 (protein tyrosine phosphatase non-receptor type 1)
- STAC3 (SH3 and cysteine rich domain 3)
- ZBTB32 (zinc finger and BTB domain containing 32)

Markers, PMID 32903321 (1):
- CD79A (CD79a molecule)

Subtypes: Na_ve B; MZB; CMBC; CD11c+ ABC; GCB; ISG+ B; ZBTB32+ B
Papers: Single-cell RNA sequencing reveals the heterogeneity of liver-resident immune cells in Human | Localization of Cell Receptor-Related Genes of SARS-CoV-2 in the Kidney through Single-Cell Transcriptome Analysis
